Organism: Homo sapiens
Source: Probes & Drugs

Targets (4):
- TGR: biochemical pActivity 5.75
- CYP2C9 (cytochrome P450 family 2 subfamily C member 9): biochemical pActivity 5.7
- POLB (DNA polymerase beta): biochemical pActivity 4.8
- ALDH1A1 (aldehyde dehydrogenase 1 family member A1): biochemical pActivity 4.45

Compound: PD231852
